Organism: Homo sapiens
Source: miEAA, miRTarBase mature

microRNAs (24):
hsa-let-7a-5p, hsa-let-7b-5p, hsa-miR-1228-3p, hsa-miR-1281, hsa-miR-1343-3p, hsa-miR-186-5p, hsa-miR-1976, hsa-miR-2276-3p, hsa-miR-23a-5p, hsa-miR-23b-5p, hsa-miR-377-3p, hsa-miR-4279, hsa-miR-4485-5p, hsa-miR-4722-3p, hsa-miR-660-3p, hsa-miR-6727-3p, hsa-miR-6742-3p, hsa-miR-6747-3p, hsa-miR-6783-3p, hsa-miR-6791-3p, hsa-miR-6829-3p, hsa-miR-6852-5p, hsa-miR-769-5p, hsa-miR-939-3p

microRNA set: GGPS1
